Organism: Homo sapiens
Source: Gene Ontology annotations
Aspect: biological process
Evidence codes: IEA electronic annotation; ISS sequence or structural similarity

Genes annotated directly (2):
- OSR1 (odd-skipped related transcription factor 1): involved in, ISS; IEA
- SOX9 (SRY-box transcription factor 9): involved in, IEA

GO term: ureter urothelium development
The process whose specific outcome is the progression of the urothelium of the ureter over time, from its formation to the mature structure. The urothelium is an epithelium that makes up the epithelial tube of the ureter.
Identifier: GO:0072190
Synonyms: ureter epithelium development
Parent terms: is a epithelium development; part of ureter development
